CD96
Homo sapiens, Harmonizome dataset Pathway Commons Protein-Protein Interactions

CD96 molecule. The protein encoded by this gene belongs to the immunoglobulin superfamily. It is a type I membrane protein. The protein may play a role in the adhesive interactions of activated T and NK cells during the late phase of the immune response. It may also function in antigen presentation. Alternative splicing occurs at this locus and two transcript variants encoding distinct isoforms have been identified. [provided by RefSeq, Jul 2008] (NCBI Entrez Gene Database, 10225)

Link: http://www.ncbi.nlm.nih.gov/gene/10225
Set type: interacting protein
Association: protein-protein associations from low-throughput or high-throughput protein-protein interaction data
Measurement: association by data aggregation

Genes (1):
- PVR (PVR cell adhesion molecule)
